HAND1 (heart and neural crest derivatives expressed 1)
Homo sapiens, ChEA3 tissue library, skin

Content: genes co-expressed with the factor in samples of this tissue

Co-expressed genes (300):
PLSCR5, XAGE2, CAPN6, VTCN1, OR5H5P, C3orf36, SLC18A3, GDF6, KANK4, AMOT, IGF2, RHOXF1P3, ODAPH, GABRP, INS-IGF2, POU4F1, CDX2, HEY1, HMX1, LBX1, E2F6P4, BARHL2, PRR15, SLC27A6, MNX1,
PNMT, SPDYC, NKX2-5, HOXB9, RP6-24A23.6, TGM2, ESX1, ZNF768, HOXD13, OR4F2P, ZNF703, PRDM13, CRYGD, IRS4, RP11-165D20.1, RP11-345F18.1, GBX1, RADX, SHISA8, ZNF503, CSNK1E, RPS2, MDK, P2RX2, PDX1,
SPINK2, DIO3, OR7E149P, PTGES, RNF148, NKX3-2, ALKAL1, GATA4, GPC5, GLP2R, FOXC1, KB-1269D1.8, UTS2R, RASGRF1, RPS4X, ACHE, SMCO3, GPC3, HES4, RPRM, CRHR1, ART5, GDI1, HOXA5, NUP62CL,
IGLVIVOR22-1, OR5H14, DHFR, CALCB, KRT8, PCSK1N, FOXRED2, RHOXF1P1, CDC25A, C1orf35, PARP1, RP11-436P7.1, CYP4F32P, ZCCHC12, GSTM3P1, DOCK3, PDIA2, CSPG5, MAZ, SLAIN1, RPL39, EXO1, ITGB6, ABCC8, BCOR,
CKB, ARF1, CIMAP1D, ISYNA1, RAC3, CBY2, CTD-2575K13.6, NOG, CALY, SMIM45, CADPS2, EMD, CDT1, LRFN1, C19orf81, HMGN1, TAS2R2, CDC7, ATP6V0E2, RBBP7, NKX2-3, BEX2, H1-0, RNF138, WNT6,
RASGEF1C, PPP1R8, EPHA7, MAPK4, URAD, NTMT2, USP1, CLEC4F, ABCB10P4, GALNT13, RIPPLY2, ZNF853, FAM50A, PRR14, PDXP, CDK16, RNF40, KCNJ4, EMX1, TOMM20, GLA, CACNG4, HBQ1, GSC, SCML1,
PLS3, COL4A4, PRPS1, KLHL4, MIEF1, ATF4, C1QL4, SLITRK6, TMUB1, PRRT4, PMAIP1, SOWAHA, EEF1G, RBM11, FUZ, ASB12, PYCR2, SMTNL2, TAF5L, EPHB2, HOXB6, GJA5, SLC1A6, ANKRD34B, NT5C1A,
DUSP9, NKX2-2, PRMT6, HOXB8, PRR35, PYGL, HDAC1, MGAT3, GPR27, ADAMTS13, HPCAL4, ATP6AP1, HIC2, OR5H3P, PVALB, RPL4, AP000936.1, AC007326.9, TMEM132E, BP-2171C21.4, B4GAT1, FBXL21P, TSC22D3, GPRASP2, UBE2J1,
MYBL2, WDR6, MRPL37, HAPLN2, SNAP91, NUP133, BEX4, GLO1, RRP1, TRBJ2-6, ANKRD63, DEAF1, RBBP4, NKRF, PHGDH, RPL29, YARS1, DIPK1B, GAS2L1P2, RPA2, ECEL1, VARS2, RP11-415I12.2, PRCC, ADCK2,
MMD2, AC060834.2, FLT4, LL0XNC01-240C2.1, C2orf72, ABCA3, EBF4, UBTFL10, PTK7, NUP210, SEPHS2, AAMP, EEF2, PNCK, RPRD1A, KCNK13, SESN2, CTC-455F18.3, SMC1A, DMRT3, ADAM11, NKX2-4, LRRC3, RFC5, KHK,
SULT4A1, HOXB5, CTPS1, ZNF777, PPP4C, DONSON, SGSM3, HELT, PNMA8A, ARID3C, VWA5B2, H2BW1, PAGR1, RP11-2C24.9, NT5C3B, RRM2P3, POLR2LP1, GRK6, NEFM, HIRIP3, FAM199X, TNMD, EFNB2, CD2BP2, UBL4A,
EEF1A2, TBC1D10B, HOXD10, KHDRBS1, HOXC4, HTATSF1, BCORL1, MST1, TMEM59L, TLX3, RP11-761N21.2, RP13-346H10.2, MZT1, HTR1E, AGBL5, PYGO2, DTL, DHX30, TBC1D3E, STK25, INPP5J, COQ8A, SRSF9, RPL8, NKX6-1
